protein-lysine 6-oxidase activity
Homo sapiens, miEAA, miRPathDB GO Molecular function mature

microRNAs (1):
- hsa-miR-29b-3p
